deoxycytidine kinase activity
Homo sapiens, Gene Ontology annotations

Catalysis of the reaction: NTP + deoxycytidine = NDP + CMP.

Identifier: GO:0004137
Parent terms: is a deoxynucleoside kinase activity
Aspect: molecular function
Evidence codes: EXP inferred from experiment; IBA biological aspect of ancestor; IDA direct assay; IEA electronic annotation; TAS traceable author statement

Genes annotated directly (3):
- DGUOK (deoxyguanosine kinase): enables, IBA
- DCK (deoxycytidine kinase): enables, IDA PMID:12808445; EXP PMID:18377927; EXP PMID:19159229; TAS PMID:1996353; 5 more
- TK2 (thymidine kinase 2): enables, IDA PMID:11687801; IDA PMID:9989599; IEA; IBA
